# small molecule transport: absent (borate)

Organism: Saccharomyces cerevisiae S288C
Source: Saccharomyces Genome Database phenotype annotations

Genes whose perturbation gives this phenotype (1):
- BOR1 (Bor1p): null, classical genetics, borate efflux is abolished and is indistinguishable from negative controls PMID:36837738

Parent terms: is a small molecule transport: absent
